T cell activation
Homo sapiens, Harmonizome dataset GO Biological Process Annotations 2023

The change in morphology and behavior of a mature or immature T cell resulting from exposure to a mitogen, cytokine, chemokine, cellular ligand, or an antigen for which it is specific. (Gene Ontology, GO_0042110)

Link: http://amigo.geneontology.org/amigo/term/GO_0042110
Set type: biological process
Association: gene-biological process associations from curated gene annotations
Measurement: association by literature curation

Genes (112):
NCOR2, EIF2AK4, JAG2, GPHRA, CLEC7A, PIK3CD, IFNA8, IL4, IFNA14, CD84, DPP4, PIK3R3, TRGC2, KIF13B, PTPRC, CD7, IFNA21, MICB, CD3E, IFNA7, SCRIB, CD247, CXADR, CCL19, TRDC,
PPP3CB, LEP, RASGRP1, CD86, IFNA6, IFNA10, DLL4, CD3D, PPP3CA, FKBP1A, LCP1, CHD7, IRF4, TNFSF4, RHOH, CD2, CRTAM, HSPD1, JAML, LFNG, CD80, NCK1, TRGC1, IFNA16, CD28,
NCK2, IFNW1, IFNA1, CEACAM21, ADA, CD1C, TNFRSF4, MFAP3, IFNK, IFNB1, ITK, ZAP70, TREML2, IFNA17, PTPN22, LCK, F2RL1, TNFSF14, LY9, SLAMF9, IFNE, ICOSLG, CD276, CCL21, CD8B,
SLA2, RAB29, MDK, ORC3, SLAMF7, PIK3CG, PIK3R2, GATA3, MSN, CD8A, CD44, FOXP3, IL2, TRBC1, KIT, CD4, LMBR1L, GPHRB, MICA, PIK3R1, NHEJ1, CD74, CASP8, SLAMF6, CTPS1,
CD3G, SOX4, CCR7, TRBC2, IFNA5, IFNA4, NLRC3, IFNA2, DDOST, INS, LEPR, PTPN2
